Organism: Homo sapiens
Source: Harmonizome dataset PFOCR Pathway Figure Associations 2024
Set type: pathway
Association: protein-pathway associations extracted from figures in published literature
Measurement: association by literature curation

Genes (10):
IRAK1 IRAK4 LTB MYD88 TAB1 TAB2 TAB3 TLR4 TNF TRADD

Gene list: PMC10892479__F2
Activation of the NF-kB signaling pathway induced by SARS-Co-V-2 and mediated by RIP/TRAF-dependent pathways or RIP-dependent/TRAF-independent IKKB activation (Pathway Figure Optical Character Recognition, )
Study: PMC10892479
Link: https://pfocr.wikipathways.org/figures/PMC10892479__F2.html
